# APOB-related familial hypobetalipoproteinemia

Organism: Homo sapiens
Source: Orphanet rare diseases and associated genes

Associated genes (1):
- APOB (apolipoprotein B): disease-causing germline mutation(s), PMID:33983694 PMID:40155282 PMID:21874758

Identifier: ORPHA:727915
Parent terms: is a Hypobetalipoproteinemia; is a Intestinal disease due to fat malabsorption; is a Rare metabolic liver disease; is a Genetic intestinal disease due to fat malabsorption
